Phenotype: dauer body morphology variant
Species: Caenorhabditis elegans
Database: WormBase phenotype annotations
Description: Any variation in the overall structure or appearance of an animal progressing through an alternative larval stage in response to environmental stresses compared to control animals.
Identifier: WBPhenotype:0001545
Parent terms: is a developmental morphology variant; is a organismal phenotype
Child terms with annotated genes: dauer cuticle variant (5); dauer pharynx morphology variant (1); dauer sensory system morphology variant (1)

Genes whose perturbation gives this phenotype (8):
- atg-18 (Autophagy-related protein 18): (RNAi) WBPaper00006070
- atg-7 (Ubiquitin-like modifier-activating enzyme ATG7): (RNAi) WBPaper00006070
- bec-1 (Beclin homolog): (RNAi) WBPaper00006070
- cut-1 (Cuticlin-1): (RNAi) WBPaper00025242
- cut-5 (Cuticlin-5): (RNAi) WBPaper00025242
- lgg-1 (Protein lgg-1): (RNAi) WBPaper00006070
- lin-41 (Protein lin-41): (allele) WBPaper00060603
- unc-51 (Serine/threonine-protein kinase unc-51): (RNAi) WBPaper00006070

Further genes annotated to more specific terms (5):
cuti-1, lea-1, K08H10.17, cut-6, unc-86
